ROPIVACAINE HYDROCHLORIDE
Homo sapiens, Harmonizome dataset DGIdb Drug Targets 2026

Link: https://dgidb.org/results?searchType=drug&searchTerms=ROPIVACAINE HYDROCHLORIDE
Set type: drug
Association: protein-drug associations by data aggregation and curation
Measurement: association by data aggregation

Genes (10):
- SCN7A (sodium voltage-gated channel alpha subunit 7)
- SCN11A (sodium voltage-gated channel alpha subunit 11)
- SCN3A (sodium voltage-gated channel alpha subunit 3)
- SCN4A (sodium voltage-gated channel alpha subunit 4)
- SCN2A (sodium voltage-gated channel alpha subunit 2)
- SCN8A (sodium voltage-gated channel alpha subunit 8)
- SCN1A (sodium voltage-gated channel alpha subunit 1)
- SCN10A (sodium voltage-gated channel alpha subunit 10)
- SCN9A (sodium voltage-gated channel alpha subunit 9)
- SCN5A (sodium voltage-gated channel alpha subunit 5)
